# Systemic mastocytosis

Organism: Homo sapiens
Source: miEAA, MNDR precursor

microRNAs (135):
hsa-mir-509-1, hsa-mir-378d-1, hsa-mir-519a-1, hsa-let-7f-1, hsa-mir-521-1, hsa-mir-329-2, hsa-mir-516b-1, hsa-mir-181b-1, hsa-mir-1302-3, hsa-mir-329-1, hsa-mir-515-2, hsa-mir-516b-2, hsa-mir-218-1, hsa-mir-513a-2, hsa-mir-548a-2, hsa-mir-518a-2, hsa-mir-320b-2, hsa-mir-3179-2, hsa-mir-450a-2, hsa-mir-3130-1, hsa-mir-7-3, hsa-mir-153-1, hsa-mir-512-2, hsa-mir-548d-2, hsa-mir-1233-1,
hsa-mir-26a-1, hsa-mir-320b-1, hsa-mir-518a-1, hsa-mir-1-1, hsa-mir-26a-2, hsa-mir-29b-1, hsa-mir-24-2, hsa-mir-181a-2, hsa-mir-129-1, hsa-mir-124-1, hsa-let-7f-2, hsa-mir-153-2, hsa-mir-516a-1, hsa-mir-92a-1, hsa-mir-3179-3, hsa-mir-133a-2, hsa-mir-512-1, hsa-mir-196a-1, hsa-mir-550a-3, hsa-mir-514a-3, hsa-mir-378d-2, hsa-mir-101-2, hsa-mir-320d-2, hsa-mir-539, hsa-mir-181a-1,
hsa-mir-101-1, hsa-mir-509-2, hsa-mir-16-2, hsa-mir-376a-1, hsa-mir-29b-2, hsa-mir-1302-4, hsa-mir-142, hsa-mir-516a-2, hsa-mir-550b-1, hsa-mir-320d-1, hsa-mir-1-2, hsa-mir-3179-1, hsa-mir-9-3, hsa-mir-1302-8, hsa-mir-1302-2, hsa-mir-129-2, hsa-mir-181b-2, hsa-mir-941-4, hsa-mir-125b-1, hsa-mir-138-1, hsa-mir-550b-2, hsa-let-7a-3, hsa-mir-381, hsa-mir-450a-1, hsa-mir-19b-1,
hsa-mir-194-2, hsa-let-7a-2, hsa-mir-19b-2, hsa-mir-941-1, hsa-mir-9-1, hsa-mir-16-1, hsa-mir-550a-1, hsa-mir-519a-2, hsa-mir-526a-1, hsa-mir-1285-2, hsa-mir-92a-2, hsa-mir-105-2, hsa-mir-218-2, hsa-mir-24-1, hsa-mir-320c-2, hsa-mir-103b-1, hsa-mir-548a-3, hsa-mir-128-2, hsa-mir-135a-2, hsa-mir-30c-2, hsa-mir-1233-2, hsa-let-7a-1, hsa-mir-124-2, hsa-mir-1285-1, hsa-mir-30c-1,
hsa-mir-7-2, hsa-mir-105-1, hsa-mir-515-1, hsa-mir-320c-1, hsa-mir-548d-1, hsa-mir-941-3, hsa-mir-509-3, hsa-mir-194-1, hsa-mir-7-1, hsa-mir-526a-2, hsa-mir-1302-1, hsa-mir-1302-5, hsa-mir-124-3, hsa-mir-103b-2, hsa-mir-103a-2, hsa-mir-3130-2, hsa-mir-135a-1, hsa-mir-103a-1, hsa-mir-513a-1, hsa-mir-199a-2, hsa-mir-199a-1, hsa-mir-138-2, hsa-mir-514a-1, hsa-mir-1302-7, hsa-mir-550a-2,
hsa-mir-125b-2, hsa-mir-196a-2, hsa-mir-521-2, hsa-mir-128-1, hsa-mir-514a-2, hsa-mir-133a-1, hsa-mir-9-2, hsa-mir-376a-2, hsa-mir-1302-6, hsa-mir-548a-1
